oral cavity cancer
Homo sapiens, Alliance of Genome Resources disease annotations

A gastrointestinal system cancer that is located in the oral cavity.

Identifier: DOID:8618
Synonyms: malignant neoplasm of floor of mouth
Parent terms: is a gastrointestinal system cancer; is a Mouth Neoplasms
Child terms with annotated genes: oral cavity carcinoma in situ (1); oral squamous cell carcinoma (90); lip cancer (1); tongue cancer (44); salivary gland cancer (7)
Evidence codes: IAGP association of genotype and phenotype; IEP expression pattern; IMP mutant phenotype

Associated genes (8):
- CYP2E1 (cytochrome P450 family 2 subfamily E member 1): implicated, IAGP PMID:16721740
- GSTM1 (glutathione S-transferase mu 1): implicated, IAGP PMID:17418613; IAGP PMID:17461521; IAGP PMID:23057317
- SOD3 (superoxide dismutase 3): implicated, IAGP PMID:23057317
- CHRNB4 (cholinergic receptor nicotinic beta 4 subunit): implicated, IAGP PMID:24505444
- CYP1A1 (cytochrome P450 family 1 subfamily A member 1): implicated, IAGP PMID:17461521
- SOX2 (SRY-box transcription factor 2): implicated, IMP PMID:30981761
- ADA (adenosine deaminase): marker, IEP PMID:16120121
- GSTT1 (glutathione S-transferase theta 1): implicated, IAGP PMID:14735473; IAGP PMID:22594240

Further genes annotated to more specific terms (122):
- MTUS1 (microtubule associated scaffold protein 1)
- PLCG1 (phospholipase C gamma 1)
- RELA (RELA proto-oncogene, NF-kB subunit)
- PTEN (phosphatase and tensin homolog)
- FANCL (FA complementation group L)
- AXIN1 (axin 1)
- EZH2 (enhancer of zeste 2 polycomb repressive complex 2 subunit)
- FANCG (FA complementation group G)
- BST2 (bone marrow stromal cell antigen 2)
- BUB1B (BUB1 mitotic checkpoint serine/threonine kinase B)
- AZGP1 (alpha-2-glycoprotein 1, zinc-binding)
- CTNND1 (catenin delta 1)
- MIR222 (microRNA 222)
- MIR155 (microRNA 155)
- IL33R (interleukin 33 receptor)
- MIR221 (microRNA 221)
- DDR2 (discoidin domain receptor tyrosine kinase 2)
- H2AX (H2A.X variant histone)
- CHAF1B (chromatin assembly factor 1 subunit B)
- TNF (tumor necrosis factor)
- FOSL1 (FOS like 1, AP-1 transcription factor subunit)
- MIR187 (microRNA 187)
- CCL2 (C-C motif chemokine ligand 2)
- ADIPOQ (adiponectin, C1Q and collagen domain containing)
- NAIP (NLR family apoptosis inhibitory protein)
- TERT (telomerase reverse transcriptase)
- YY1AP1 (YY1 associated protein 1)
- SLC7A11 (solute carrier family 7 member 11)
- PTGIS (prostaglandin I2 synthase)
- ARID2 (AT-rich interaction domain 2)
- BIRC2 (baculoviral IAP repeat containing 2)
- FANCI (FA complementation group I)
- BHLHE41 (basic helix-loop-helix family member e41)
- GON4L (gon-4 like)
- ERBB2 (erb-b2 receptor tyrosine kinase 2)
- GSK3B (glycogen synthase kinase 3 beta)
- TP53 (tumor protein p53)
- IL2 (interleukin 2)
- DOCK6 (dedicator of cytokinesis 6)
- ATM (ATM serine/threonine kinase)
- AXIN2 (axin 2)
- BIRC3 (baculoviral IAP repeat containing 3)
- FANCB (FA complementation group B)
- CAMK2N1 (calcium/calmodulin dependent protein kinase II inhibitor 1)
- MTHFR (methylenetetrahydrofolate reductase)
- ERBB4 (erb-b2 receptor tyrosine kinase 4)
- FOS (Fos proto-oncogene, AP-1 transcription factor subunit)
- CALR (calreticulin)
- TET2 (tet methylcytosine dioxygenase 2)
- EGFR (epidermal growth factor receptor)
- PRDX2 (peroxiredoxin 2)
- RAD21 (RAD21 cohesin complex component)
- MCPH1 (microcephalin 1)
- CDKN1A (cyclin dependent kinase inhibitor 1A)
- JUND (JunD proto-oncogene, AP-1 transcription factor subunit)
- IL33 (interleukin 33)
- IL10 (interleukin 10)
- ALDH1A1 (aldehyde dehydrogenase 1 family member A1)
- MMP9 (matrix metallopeptidase 9)
- KDR (kinase insert domain receptor)
- ATP6V1C1 (ATPase H+ transporting V1 subunit C1)
- GAPDH (glyceraldehyde-3-phosphate dehydrogenase)
- AGAP2 (ArfGAP with GTPase domain, ankyrin repeat and PH domain 2)
- PTGS1 (prostaglandin-endoperoxide synthase 1)
- CLPTM1L (CLPTM1 like)
- FANCM (FA complementation group M)
- JAK3 (Janus kinase 3)
- BCL2L1 (BCL2 like 1)
- HP (haptoglobin)
- CCR2 (C-C motif chemokine receptor 2)
- FGFR3 (fibroblast growth factor receptor 3)
- DNMT3B (DNA methyltransferase 3 beta)
- FANCC (FA complementation group C)
- MIR31 (microRNA 31)
- SKP2 (S-phase kinase associated protein 2)
- DDR1 (discoidin domain receptor tyrosine kinase 1)
- CDH1 (cadherin 1)
- IL13RA2 (interleukin 13 receptor subunit alpha 2)
- SLC7A5 (solute carrier family 7 member 5)
- DAXX (death domain associated protein)
- MET (MET proto-oncogene, receptor tyrosine kinase)
- MIR20A (microRNA 20a)
- IFNG (interferon gamma)
- FUBP1 (far upstream element binding protein 1)
- BIRC5 (baculoviral IAP repeat containing 5)
- GSTP1 (glutathione S-transferase pi 1)
- MAP2K4 (mitogen-activated protein kinase kinase 4)
- IL6 (interleukin 6)
- JUNB (JunB proto-oncogene, AP-1 transcription factor subunit)
- KMT2D (lysine methyltransferase 2D)
- SERPINE1 (serpin family E member 1)
- CDC73 (cell division cycle 73)
- PTPN13 (protein tyrosine phosphatase non-receptor type 13)
- MIR585 (microRNA 585)
- NUF2 (NUF2 component of NDC80 kinetochore complex)
- CAV2 (caveolin 2)
- GJA1 (gap junction protein alpha 1)
- ABL1 (ABL proto-oncogene 1, non-receptor tyrosine kinase)
- CYP24A1 (cytochrome P450 family 24 subfamily A member 1)
- ERBB3 (erb-b2 receptor tyrosine kinase 3)
- BARHL2 (BarH like homeobox 2)
- CCND1 (cyclin D1)
- BCL2 (BCL2 apoptosis regulator)
- WNT11 (Wnt family member 11)
- FANCF (FA complementation group F)
- CBX2 (chromobox 2)
- FGFR4 (fibroblast growth factor receptor 4)
- SLC1A5 (solute carrier family 1 member 5)
- PLAU (plasminogen activator, urokinase)
- FOSL2 (FOS like 2, AP-1 transcription factor subunit)
- UCHL1 (ubiquitin C-terminal hydrolase L1)
- FOSB (FosB proto-oncogene, AP-1 transcription factor subunit)
- SLC3A2 (solute carrier family 3 member 2)
- HGF (hepatocyte growth factor)
- FLT3 (fms related receptor tyrosine kinase 3)
- IL1B (interleukin 1 beta)
- TTR (transthyretin)
- ARPC1B (actin related protein 2/3 complex subunit 1B)
- JUN (Jun proto-oncogene, AP-1 transcription factor subunit)
- FAT1 (FAT atypical cadherin 1)
- BRINP3 (BMP/retinoic acid inducible neural specific 3)
- BRINP2 (BMP/retinoic acid inducible neural specific 2)
